Regulator: mmu-miR-688 (microRNA 688)
Species: Mus musculus
Database: RegNetwork

Targets (83):
- Ldb1 (LIM domain binding 1)
- Cd38 (CD38 antigen)
- Jmjd1c (jumonji domain containing 1C)
- Pithd1 (PITH (C-terminal proteasome-interacting domain of thioredoxin-like) domain containing 1)
- Csf2 (colony stimulating factor 2 (granulocyte-macrophage))
- Patj (PATJ, crumbs cell polarity complex component)
- Cd177 (CD177 antigen)
- Ssr3 (signal sequence receptor, gamma)
- Grik5 (glutamate receptor, ionotropic, kainate 5 (gamma 2))
- Uvrag (UV radiation resistance associated gene)
- Ankrd48 (ankyrin repeat domain 48)
- Usp2 (ubiquitin specific peptidase 2)
- Sowahb (sosondowah ankyrin repeat domain family member B)
- C030006K11Rik (RIKEN cDNA C030006K11 gene)
- Csk (c-src tyrosine kinase)
- Xpot (exportin, tRNA (nuclear export receptor for tRNAs))
- Ppm1b (protein phosphatase 1B, magnesium dependent, beta isoform)
- AI480653
- Mapk10 (mitogen-activated protein kinase 10)
- Timeless (timeless circadian clock 1)
- Hbegf (heparin-binding EGF-like growth factor)
- Ctsf (cathepsin F)
- Shtn1 (shootin 1)
- Scube1 (signal peptide, CUB domain, EGF-like 1)
- Secisbp2 (SECIS binding protein 2)
- Slc29a1 (solute carrier family 29 (nucleoside transporters), member 1)
- Dctn2 (dynactin 2)
- Brd4 (bromodomain containing 4)
- Gsk3a (glycogen synthase kinase 3 alpha)
- Tagln2 (transgelin 2)
- Gramd2b (GRAM domain containing 2B)
- Ctxn2 (cortexin 2)
- Spmip3 (sperm microtubule inner protein 3)
- Sart3 (squamous cell carcinoma antigen recognized by T cells 3)
- Polr3e (polymerase (RNA) III (DNA directed) polypeptide E)
- Spop (speckle-type BTB/POZ protein)
- Rrp12 (ribosomal RNA processing 12 homolog)
- Ephb3 (Eph receptor B3)
- Spata6 (spermatogenesis associated 6)
- Colgalt1 (collagen beta(1-O)galactosyltransferase 1)
- Afg3l1 (AFG3-like AAA ATPase 1)
- Unk (unkempt family zinc finger)
- Hunk (hormonally upregulated Neu-associated kinase)
- Ctbp1 (C-terminal binding protein 1)
- Wnt7a (WNT family member 7A)
- Brsk1 (BR serine/threonine kinase 1)
- Mpc2 (mitochondrial pyruvate carrier 2)
- Cldn34b2 (claudin 34B2)
- Npas3 (neuronal PAS domain protein 3)
- Shf (Src homology 2 domain containing F)
- Gm807 (predicted gene 807)
- Ubap2l (ubiquitin-associated protein 2-like)
- Cltrn (collectrin, amino acid transport regulator)
- Stx4a (syntaxin 4A (placental))
- Deup1 (deuterosome assembly protein 1)
- Cic (capicua transcriptional repressor)
- Ttl (tubulin tyrosine ligase)
- Atp2b1 (ATPase, Ca++ transporting, plasma membrane 1)
- Cebpzos (CCAAT/enhancer binding protein zeta, opposite strand)
- Lrguk (leucine-rich repeats and guanylate kinase domain containing)
- Tceanc2 (transcription elongation factor A (SII) N-terminal and central domain containing 2)
- Dusp14 (dual specificity phosphatase 14)
- E130308A19Rik (RIKEN cDNA E130308A19 gene)
- Ccdc60 (coiled-coil domain containing 60)
- Cib1 (calcium and integrin binding 1)
- Pcnx1 (pecanex 1)
- Zbtb2 (zinc finger and BTB domain containing 2)
- Tyrp1 (tyrosinase-related protein 1)
- Pcsk1 (proprotein convertase subtilisin/kexin type 1)
- Gprc5c (G protein-coupled receptor, family C, group 5, member C)
- Rbm5 (RNA binding motif protein 5)
- Ube4b (ubiquitination factor E4B)
- Mta2 (metastasis-associated gene family, member 2)
- Relt (RELT tumor necrosis factor receptor)
- Adm (adrenomedullin)
- Muc4 (mucin 4)
- BC024479
- Apbb1 (amyloid beta precursor protein binding family B member 1)
- Thra (thyroid hormone receptor alpha)
- Cmss1 (cms small ribosomal subunit 1)
- Tmem237 (transmembrane protein 237)
- Osr1 (odd-skipped related transcription factor 1)
- Kcnip1 (Kv channel-interacting protein 1)
